microRNA set: positive regulation of Rho guanyl-nucleotide exchange factor activity (GO:2001108)
Species: Rattus norvegicus
Database: miEAA, GO Annotations indirect mature

microRNAs (1):
rno-miR-93-5p
